GO term: proton-transporting V-type ATPase, V1 domain
Species: Homo sapiens
Database: Gene Ontology annotations
Description: A protein complex that forms part of a proton-transporting V-type ATPase and catalyzes ATP hydrolysis. The V1 complex consists of: (1) a globular headpiece with three alternating copies of subunits A and B that form a ring, (2) a central rotational stalk composed of single copies of subunits D and F, and (3) a peripheral stalk made of subunits C, E, G and H. Subunits A and B mediate the hydrolysis of ATP at three reaction sites associated with subunit A.
Identifier: GO:0033180
Parent terms: is a proton-transporting two-sector ATPase complex, catalytic domain; part of proton-transporting V-type ATPase complex
Child terms with annotated genes: vacuolar proton-transporting V-type ATPase, V1 domain (13)
Aspect: cellular component
Evidence codes: IEA electronic annotation

Genes annotated directly: part of, IEA (7):
- ATP6V1A (ATPase H+ transporting V1 subunit A)
- ATP6V1B1 (ATPase H+ transporting V1 subunit B1)
- ATP6V1B2 (ATPase H+ transporting V1 subunit B2)
- ATP6V1C1 (ATPase H+ transporting V1 subunit C1)
- ATP6V1C2 (ATPase H+ transporting V1 subunit C2)
- ATP6V1F (ATPase H+ transporting V1 subunit F)
- ATP6V1G1 (ATPase H+ transporting V1 subunit G1)

Further genes annotated to more specific terms (6):
ATP6V1H, ATP6V1E1, ATP6V1E2, ATP6V1G2, ATP6V1G3, ATP6V1D
